Disease: Autonomic neuropathy
Species: Homo sapiens
Database: DisGeNET, all sources
UMLS: C0259749
Class: Disease or Syndrome

Score 0.1 to 0.3 (1):
TTR

Score below 0.1, mostly text-mined (28):
ALB, KIF1A, NGF, APOA1, DST, CSF2, ACE, DNMT1, EPO, FAP, GAD1, GPX4, HPT, LAMC2, PRNP, PTH, REN, TCF7L2, ELP1, TECPR2, HPGDS, FLVCR1, RETREG1, GOLPH3, DCLRE1B,
SLCO6A1, GSTK1, MIR618
